GO term: sodium-dependent organic anion transport
Species: Homo sapiens
Database: Gene Ontology annotations
Description: The directed, sodium-dependent, movement of organic anions into, out of or within a cell, or between cells, by means of some agent such as a transporter or pore.
Identifier: GO:0043251
Parent terms: is a transmembrane transport
Aspect: biological process
Evidence codes: IEA electronic annotation

Genes annotated directly (1):
- SLC10A6 (solute carrier family 10 member 6): involved in, IEA
